Organism: Homo sapiens
Source: ChEA3 tissue library, colon
Content: genes co-expressed with the factor in samples of this tissue

Co-expressed genes (300):
ZNF146, USP1, EEF1B2, TFAM, DHX9, LRPPRC, FBXO45, IPO7, STARD7, RPL7, PDS5A, KIF11, RPL6, TOPBP1, MATR3, DCLRE1A, RBM27, EIF2A, EIF4B, RYK, CAPRIN1, ZNF367, SRSF1, GMPS, BCLAF1,
POLR2M, TMPO, TOMM70, DDX21, ATMIN, EIF3E, NUP50, BRD7, SET, CCT6A, IPO5, XRN2, XRCC5, XPO1, RBAK, CSE1L, OPA1, DNM1L, IARS2, BAZ1B, NUP133, STT3B, EIF3D, MSH2, RPS3A,
SUPT16H, RBM12, DESI2, NUP205, ETF1, CLPX, CBFB, POLR2B, DNA2, DBF4, RFC1, ABCE1, CUL4A, RPS27A, PMPCB, TXNRD3, SLC18B1, FYTTD1, GTF3C3, ANAPC1, RPL12, TXLNG, GATC, RPS7, PPP4R2,
TWF1, UBA2, PAPOLA, RRM1, FAM199X, EIF2S3, DLGAP5, EXOC5, YY1, AHCTF1, UNG, UBE3C, CENPF, AGGF1, ZNF670, RPS6, RRN3, PPP2CA, GID8, ABCB10, ZNF12, PGAM5, ZNF770, BZW2, CEBPZ,
PTPN11, TSN, CKAP5, RACGAP1, CDC25A, SELENOI, SRSF3, WDR43, PPP1CC, CPNE3, NAA15, ARPP19, UTP14A, NOC3L, WDHD1, TMEM38B, DEK, TMED8, SMC3, UHMK1, LRRC58, DCTN4, ICE1, POLR1B, ALKBH8,
PLK4, RPL5, PHKA1, GDI2, RAN, EIF1AX, PAFAH1B2, DEPDC1B, PKP4, API5, RPL14, RPL26, PUS7, NMD3, XPO5, CDCA7L, DNAJA2, ERCC6L, ANKIB1, RPL19, CAND1, UTP18, CUL1, CLNS1A, HNRNPF,
CKAP2, HSPD1, CCDC43, STOX1, RPL15, DDX50, PIGW, MIOS, SMC4, RRP1B, XPOT, SLBP, RPS25, LMBR1, PCGF6, FAM20B, CPSF2, NUCKS1, HMGN4, ZNG1B, TAF5L, MTPN, ZNF443, CCT2, SNW1,
SPAST, PDIK1L, PTDSS1, TGS1, KIF15, BAG5, RSL1D1, ST13, TNPO3, RLIM, MCM4, ATP6V1E2, ZNF24, SERBP1, DIS3, CDK1, LARS2, CDC7, TYW3, RPUSD4, RPL4, EIF2S1, MCM3, KDM1A, RP11-320L11.2,
TNPO1, GTF3C4, RANBP2, NUP160, LMNB1, ZFP1, CCZ1, UBFD1, TCAF1, NKRF, CTD-2021K4.1, NCAPG2, GEMIN5, TASOR2, G3BP2, NEDD1, BUB1, TRIM37, FASTKD5, SEPHS1, PAXIP1, TCP1, NUP107, RPS17, HMMR,
DHX40, CNBP, BOD1, CRKL, PPA1, MAPK1, WDR3, PPAT, NCAPD3, CFAP97, TSFM, EIF5, GTF2I, SRPK1, STAG1, SMARCAD1, NPM1, RMP64, MTHFD2, MTREX, RPL7L1, APPL1, RP11-423H2.1, GTF2H3, NCBP1,
NCAPD2, AHCY, TRIT1, KNL1, CDC40, UBA6, SOCS7, IARS1, ZKSCAN4, VMA21, CDC25C, RPS18, MCM6, COPS3, TTC27, CHEK1, CSNK2A2, PSMC6, TOP2B, ARHGAP11A, ATAD1, SKP2, RNF6, WDR36, PLEKHA8,
YEATS4, TCFL5, YME1L1, LSM11, NEMP1, FAM169A, TMX2P1, MFN1, ZSCAN29, CCSAP, POGK, KIF21A, THNSL1, SF3B3, ZBTB41, ASF1A, WDR82, LDHB, EIF3L, DIS3L, TOMM20, KIF4A, NKAPD1, MIEF1, RPS24

Transcription factor: THAP12 (THAP domain containing 12)
